Organism: Homo sapiens
Source: ChEA3 tissue library, adipose
Content: genes co-expressed with the factor in samples of this tissue

Co-expressed genes (300):
PTCD1, SFXN5, CLEC16A, TCF20, IRGQ, CCDC142, URB1, AMER1, ZNF124, POLR1A, PPP1R10, TMPPE, RNF216, RP11-333E13.4, PDE12, MED9, AP5S1, TET1, AARS2, ZNF543, RRP8, PCDHGA8, ZNF574, SBF1, ZNF609,
C20orf144, BEST1, MTOR, MTFMT, PIAS4, POLR1G, NF2, KDM4B, BCAS4, TONSL, KIAA1958, LRRC4, UBE3D, COA7, PCDHGB8P, GTF3C1, FBXL18, LRRC41, AL109923.1, ZBTB3, PRKCE, AMOTL1, LIMS3, SPRYD4, KLHL11,
PPP1R37, RRP12, CNKSR3, GNB1L, ZNF407, ORAI2, AP3B2, FARP2, ZNF526, AC127070.1, ST3GAL1, CEP76, CAMSAP1, AC004813.1, KLHL26, ST3GAL2, TRUB2, DHX8, TIGD5, HCFC1, XPNPEP3, FOXK1, FAM193A, PLA2G10, CDK12,
RP11-1035H13.3, GOLGA3, SNX32, GBF1, ARSG, S1PR2, PTK6, AC010240.2, RPTOR, SLC60A2, DHTKD1, ZBED4, AC096949.1, PEX26, URGCP, KLHL18, CLASP1, GATD1, FBXO46, DHX30, NRSN1, RDH13, SMCR8, KCNJ14, ANKRD17,
PKNOX1, URB2, CYP20A1, RANBP17, LIG3, TIPARP, WDR55, MOCS3, ZSCAN22, ZNF460, RP11-176H8.1, GRWD1, DFFA, DPY19L2P2, DPH1, GXYLT2, GATAD2A, LMTK2, KDM1A, ANKS3, NBEAL1, SYDE2, NMNAT1, ADGRF3, MRPS30,
SAMD4B, STOML1, ASB6, CPT1C, GCN1, NCR3LG1, CENPL, FOXK2, AC073333.1, LARS2, ETF1P2, SF3B3, OPA3, ATAD3B, TECPR2, APELA, PLCG2, TXLNA, TOR1AIP2, FRMD8, PROSER3, POLR3D, NUDT19, TBC1D16, MTRNR2L1,
SRD5A1, USP22, EYA3, SPHK2, PHRF1, STPG1, AL136097.1, ZNF746, NICN1, FBXO10, HOMEZ, CDAN1, TTI1, RRP1, UTP20, ZSCAN25, POLR3A, MTRNR2L8, UQCRHL, CLPB, SOCS7, SCAP, CAPN15, RP11-345J4.5, GLIS3,
ZNF697, OTULIN, ZNF805, RP11-58E21.1, ALMS1, SLC35F6, AP3D1, PARD3, ZNF236, MTRNR2L10, PANO1, INVS, DNM1P47, AMBRA1, RPL7L1P3, ZBED6, PCDHGA6, ADGRV1, PCDHGB3, PLCXD1, PCNT, VANGL1, AP2A1, NBPF2P, PLEKHM1,
EHMT1, MKNK2, TMEM201, ISG20L2, EMC1, TRIM11, KPNA6, NAV1, TPGS1, HSPA4L, ZNF724, NELFA, ZNF490, C2CD3, RP11-570L14.1, MTRNR2L6, PDCD11, NSUN4, ZFYVE26, B3GALNT2, ZSCAN5A, POLH, SHC1, VPS13B, ALG12,
DDX31, ZDHHC9, GGCX, MAPK12, GMEB1, AL590235.1, EFCAB12, CC2D1B, FAM227A, MCF2L2, RP11-343H5.4, ASCC3, OGFR, GALK2, NSFP1, ABCB9, ZNF772, C2orf81, SPIRE2, RBM12, ZNF81, DHX37, KDM5A, ZDHHC24, CLCN2,
TTLL12, ZNF233, CENPBD2P, GJC1, CTDP1, ZNF516, AEN, INTS1, RP11-188C12.2, CLUH, CEP170B, CBX6, TMEM78, ZNF8-ERVK3-1, SLC22A20P, DNAH14, PI4KA, MTPAP, MTRNR2L11, MDN1, TRABD2A, GNE, PRDM15, FEM1A, CLTCL1,
UTP11, ZNF586, PSPN, GATC, DLG5, RALGAPA1P1, RNF40, NBAS, ZNF500, TSSC2, SIMC1, DNAI4, CA5BP1, CDKN1A, NUP188, TASOR2, PNPO, ZNF283, RIMBP3, OXNAD1, GUSBP5, PCDHGA5, CPLANE1, XPO5, MTCL2

Transcription factor: HIC2 (HIC ZBTB transcriptional repressor 2)
